Organism: Rattus norvegicus
Source: Gene Ontology annotations
Aspect: biological process
Evidence codes: IEA electronic annotation; ISO sequence orthology; ISS sequence or structural similarity

Genes annotated directly (4):
- Ddx17 (DEAD-box helicase 17): involved in, IEA; ISO
- Khsrp (KH-type splicing regulatory protein): involved in, ISS; ISO
- Tut4 (terminal uridylyl transferase 4): involved in, IEA; ISO
- Tut7 (terminal uridylyl transferase 7): involved in, ISO

Genes annotated directly: acts upstream of or within, ISO (5):
Lin28a, Ago1, Ago4, Drosha, Ago2

Further genes annotated to more specific terms (16):
- Ddx43 (DEAD-box helicase 43)
- Ddx5 (DEAD-box helicase 5)
- Dis3l2 (DIS3-like 3'-5' exoribonuclease 2)
- Elob (elongin B)
- Elobl9 (elongin B like 9)
- Eloc (elongin C)
- ENSRNOG00000066836
- Lin28b (lin-28 RNA binding posttranscriptional regulator B)
- LOC134480734 (elongin-B-like)
- Oip5-as1 (OIP5 antisense RNA 1)
- Parn (poly(A)-specific ribonuclease)
- Snd1 (staphylococcal nuclease and tudor domain containing 1)
- Tent2 (terminal nucleotidyltransferase 2)
- Tent4b (terminal nucleotidyltransferase 4B)
- Zc3h12a (zinc finger CCCH type containing 12A)
- Zswim8 (zinc finger, SWIM-type containing 8)

GO term: miRNA metabolic process
The chemical reactions and pathways involving miRNA, microRNA, a class of single-stranded RNA molecules of about 21-23 nucleotides in length, which regulates gene expression.
Identifier: GO:0010586
Synonyms: microRNA metabolic process
Parent terms: is a RNA metabolic process
Child terms with annotated genes: miRNA catabolic process (16); miRNA transcription (3)
